autoimmune hepatitis
Saccharomyces cerevisiae S288C, Alliance of Genome Resources disease annotations

An autoimmune disease of gastrointestinal tract that results in inflammation located in liver caused by the body's immune system attacking the liver cells.

Identifier: DOID:2048
Synonyms: autoimmune chronic active hepatitis; autoimmune chronic hepatitides; Autoimmune Chronic Hepatitis; autoimmune hepatitides; autoimmune hepatitis with centrilobular necrosis
Parent terms: is a autoimmune disease of gastrointestinal tract; is a Chronic Hepatitis
Evidence codes: IEA electronic annotation

Associated genes (2):
- EUG1 (protein disulfide isomerase EUG1): implicated via orthology, IEA based on PDIA3 (Hsa), Pdia3 (Rno)
- PDI1 (protein disulfide isomerase PDI1): implicated via orthology, IEA based on PDIA3 (Hsa), Pdia3 (Rno)
